dienestrol
Homo sapiens, DSigDB

Evidence: ChEMBL activity

Targets (5):
- ADRB2 (adrenoceptor beta 2): Potency 1458.1 nM
- ALOX15 (arachidonate 15-lipoxygenase): Potency 25118.9 nM
- ALOX15B (arachidonate 15-lipoxygenase type B): Potency 15848.9 nM
- CYP3A4 (cytochrome P450 family 3 subfamily A member 4): Potency 7943.3 nM
- ESR1 (estrogen receptor 1): EC50 13241.5 nM
